# primary autosomal recessive microcephaly 30

Organism: Rattus norvegicus
Source: Rat Genome Database disease ontology annotations
Evidence codes: ISO sequence orthology

A primary autosomal recessive microcephaly that is characterized by small head circumference, poor overall growth, and global developmental delay with variably impaired intellectual development and that has material basis in homozygous or compound heterozygous mutation in the BUB1 gene on chromosome 2q13.

Genes annotated directly (1):
- Bub1 (BUB1 mitotic checkpoint serine/threonine kinase): ISO from OMIM; ISO from ClinVar PMID:25741868

Identifier: DOID:0051041
Synonyms: MCPH30
Parent terms: is a autosomal recessive primary microcephaly
